positive regulation of protein export from nucleus
Canis lupus familiaris, Gene Ontology annotations

Any process that activates or increases the frequency, rate or extent of directed movement of proteins from the nucleus into the cytoplasm.

Identifier: GO:0046827
Synonyms: positive regulation of protein export from cell nucleus; positive regulation of protein export out of nucleus; positive regulation of protein transport from nucleus to cytoplasm; positive regulation of protein-nucleus export; up regulation of protein export from nucleus; up-regulation of protein export from nucleus
Parent terms: is a positive regulation of nucleocytoplasmic transport; is a regulation of protein export from nucleus; is a positive regulation of intracellular protein transport
Regulates: positively regulates protein export from nucleus
Aspect: biological process
Evidence codes: IEA electronic annotation; IMP mutant phenotype

Genes annotated directly (1):
- RAN (RAN, member RAS oncogene family): involved in, IMP PMID:15602554

Genes annotated directly: involved in, IEA (9):
ANP32B BAG3 CAMK1 GAS6 MLLT6 RAPGEF3 RBM22 SIRT6 XPO4
